Transcription factor: SETDB2 (SET domain bifurcated histone lysine methyltransferase 2)
Species: Homo sapiens
Database: ChEA3 tissue library, circulatory
Content: genes co-expressed with the factor in samples of this tissue

Co-expressed genes (300):
TUT4 CREBRF CCDC7 CCDC66 ZNF519 ARHGAP15 BCLAF3 ANKRD10 RP11-33B1.1 REL ZNF44 ZNF37BP MTO1 ZNF736 SSBP2 WHAMMP3 CLEC4E ACSM2B GABPB2 ZNF141 HELB ZNF675 DENND1B ZNF546 C21orf91
PPP2R2B ZNF615 SGK3 DELEC1 CDKL5 RBM39 SRGAP3 MYO1F ASAH1 N4BP2L1 ANKRD44 POLR1HASP ZNF136 RORA STK3 GPR82 RALGAPA1 ZFP14 CCDC30 C2orf81 ZBTB44 ZNF506 RP11-153M7.3 LYST SPEF2
HLA-L KANSL1L EPC1 TEX9 GOLGA2P5 ZEB2 DOK6 ADGRE2 PLXNC1 SCIMP ELF2 TRIM4 KLF8 DDHD1 PLGLB1 CCDC171 FAM47E UBN2 C4orf36 MAF KLRD1 RASEF CENPC ACADSB ZNF347
N4BP2L2 ZBTB25 KIAA2012 ALG13 YAF2 SERPINA10 ALG11 SNX13 MAGI2 HTN1 ZNF439 ZNF383 KMT2C LY9 RNPC3 AC073333.1 CLK4 KAT2B KAT6B ZFYVE16 PUS7L ZDHHC17 SLFN12L ZNF233 CYB5R4
TRAPPC6B VPS36 SHPRH PTGR2 INO80D CEP350 ZNF283 PCDHA4 GUSBP3 AP3B2 OGA TERF1 PHC3 BRAF ANKAR POU5F2 SPN SFMBT2 RPAP2 TRIM52 ZNF280D PRDM5 GPR155 BLOC1S6 CYP46A1
PLEKHA5 MBD5 AC009060.1 KDM7A OR7D2 CPN2 CCDC122 TMEM161B ZBTB37 RCOR3 SYNE2 SIGLEC15 ODF2L FTO NIBAN3 PGM5P2 FGFR1OP2 CYSLTR1 DOCK8 CRBN TRAPPC3L CATSPER2 NOPCHAP1 REPS2 C2orf92
ZNF529 NXNL2 USP15 RCSD1 DDX50P1 CLN5 FAM151B AC024560.3 SCLT1 EPPIN NPIPB4 DSC2 TMEM45A IKZF3 LASP1NB EFCAB6 UNC13C ZNF638 EFCAB3 LHFPL5 SACK1F ATAD2B NCOA2 LILRB4 RP11-1023L17.1
SLC28A2 ZNF611 NPAP1 DLEU1 KYNU NHLRC3 ZNF440 STK33 FAM13B GPATCH2L KIAA0825 ZNF681 SPATA6L MGAT4C ORC4 ACAP1 SECISBP2 TMEM220 SPINK9 OLA1P3 CCDC102B ZNF788P CTD-2554C21.2 ZNF264 ZNF844
UGT1A1 ANKRD36BP2 CCDC125 CFAP69 NAIP ZNF471 INTS6 MOB3B PARP15 TYW5 PGBD2 TCEANC2 CYB5R5 UBE2Q2P2 KRABD5 TIGD1 C8orf34 KRIT1 DPY19L2P2 TTC34 ANKRD12 ARHGAP26 CARINH ATXN7 TVP23C
PHIP PPP5D1P ERBIN TEX35 SOX5 SCAF11 SETD2 ATF7IP ZNF441 TET2 ZNF37A MITF DMTF1 N4BP2 RP11-705C15.2 USF3 GALR1 PCCA ZSCAN30 CAPS2 NCKAP1L IL16 NEDD4 PPM1B ZNF655
AGO3 BAZ2B HELZ ZNF670-ZNF695 PDE7A ZNF91 TPH2 ARHGEF6 FGF13 NUDT16L2P TMC2 ZC3H11D AP002962.1 ZNF154 EPC2 ZDHHC15 EFCAB13 MYSM1 MTRFR CD84 ATP9B SMARCA2 ERO1B GADL1 GCC2
ACSM2A ATP10B CNTLN DNAJB14 ZNF644 JAK2 ZNF814 FBXL4 ZNF793 TBC1D8B PTBP2 PAG1 EYS WDPCP NWD1 ZNF445 ERVW-1 KPNA5 VNN3P LRRC37B B4GALNT2 HTRA4 AC093642.5 LRRTM2 LINC02898
